Immune cells, Blood
Homo sapiens, singleCellBase

Subtypes: Central memory
Papers: Low-Avidity CD4 + T Cell Responses to SARS-CoV-2 in Unexposed Individuals and Humans with Severe COVID-19
Tissue: Blood

Markers, PMID 33296686 (2):
CCR7, SELL
